NONHSAG022884
Homo sapiens, miEAA, NPInter mature

microRNAs (6):
- hsa-miR-1224-3p
- hsa-miR-330-3p
- hsa-miR-224-5p
- hsa-miR-5688
- hsa-miR-212-5p
- hsa-miR-4644
